Organism: Canis lupus familiaris
Source: Gene Ontology annotations
Aspect: biological process
Evidence codes: IEA electronic annotation; ISS sequence or structural similarity

Genes annotated directly (1):
- RP1 (RP1 axonemal microtubule associated): involved in, IEA; ISS

Genes annotated directly: involved in, IEA (4):
DCX, FAM151B, RP1L1, ARL3

Further genes annotated to more specific terms (15):
THY1, NRL, SAMD7, POC5, CDHR1, PCARE, RPGR, CFAP418, CRB2, RDH13, USH1C, RPGRIP1, RPGRIP1L, DZANK1, TH

GO term: photoreceptor cell development
Development of a photoreceptor, a cell that responds to incident electromagnetic radiation, particularly visible light.
Identifier: GO:0042461
Synonyms: photoreceptor morphogenesis
Parent terms: is a neuron development; part of photoreceptor cell differentiation
Child terms with annotated genes: photoreceptor cell morphogenesis (2); photoreceptor cell outer segment organization (4); eye photoreceptor cell development (13)
